Pathway: Heterotrimeric G-protein signaling pathway-rod outer segment phototransduction
Species: Mus musculus
Database: PANTHER Pathway, Enrichment Map gene sets
Identifier: P00028
Note: members projected from human orthologs

Genes (27):
- Calml3 (calmodulin-like 3)
- Cnga1 (cyclic nucleotide gated channel alpha 1)
- Cnga3 (cyclic nucleotide gated channel alpha 3)
- Cngb3 (cyclic nucleotide gated channel beta 3)
- Gnat1 (G protein subunit alpha transducin 1)
- Gnb1 (guanine nucleotide binding protein (G protein), beta 1)
- Gnb2 (guanine nucleotide binding protein (G protein), beta 2)
- Gnb4 (guanine nucleotide binding protein (G protein), beta 4)
- Gnb5 (guanine nucleotide binding protein (G protein), beta 5)
- Gng10 (guanine nucleotide binding protein (G protein), gamma 10)
- Gng12 (guanine nucleotide binding protein (G protein), gamma 12)
- Gng13 (guanine nucleotide binding protein (G protein), gamma 13)
- Gng2 (guanine nucleotide binding protein (G protein), gamma 2)
- Gng3 (guanine nucleotide binding protein (G protein), gamma 3)
- Gng4 (guanine nucleotide binding protein (G protein), gamma 4)
- Gng7 (guanine nucleotide binding protein (G protein), gamma 7)
- Gng8 (guanine nucleotide binding protein (G protein), gamma 8)
- Gngt1 (guanine nucleotide binding protein (G protein), gamma transducing activity polypeptide 1)
- Gngt2 (guanine nucleotide binding protein (G protein), gamma transducing activity polypeptide 2)
- Grk1 (G protein-coupled receptor kinase 1)
- Pdc (phosducin)
- Pde6a (phosphodiesterase 6A, cGMP-specific, rod, alpha)
- Pde6b (phosphodiesterase 6B, cGMP, rod receptor, beta polypeptide)
- Pde6g (phosphodiesterase 6G, cGMP-specific, rod, gamma)
- Rcvrn (recoverin)
- Rgs9 (regulator of G-protein signaling 9)
- Rho (rhodopsin)
